GO term: amylin receptor 2 signaling pathway
Species: Rattus norvegicus
Database: Gene Ontology annotations
Description: The series of molecular signals initiated by an extracellular amylin, or another ligand, combining with an amylin receptor 2 (AMY2), a G protein-coupled receptor complex, on the surface of the target cell. The AMY2 signaling pathway can also be initiated by adrenomedullin (AM/ADM).
Identifier: GO:0150060
Synonyms: AMY2 signaling pathway
Parent terms: is a amylin receptor signaling pathway
Aspect: biological process
Evidence codes: IEA electronic annotation; ISO sequence orthology

Genes annotated directly (4):
- Calca (calcitonin-related polypeptide alpha): involved in, IEA; ISO
- Calcr (calcitonin receptor): involved in, ISO
- Iapp (islet amyloid polypeptide): involved in, IEA; ISO
- Ramp2 (receptor activity modifying protein 2): involved in, ISO
